Disease: Coma
Species: Homo sapiens
Database: Comparative Toxicogenomics Database
Identifier: MESH:D003128

Marker or mechanism genes (4):
- CPS1 (carbamoyl-phosphate synthase 1): PMID 8438805
- CYP2D6 (cytochrome P450 family 2 subfamily D member 6 (gene/pseudogene)): PMID 18359183
- OXT (oxytocin/neurophysin I prepropeptide): PMID 19397503, 292422, 5067144
- TSHB (thyroid stimulating hormone subunit beta): PMID 24729111

Therapeutic target genes (1):
- GCG (glucagon): PMID 10464538
